GO term: vestibulocochlear nerve formation
Species: Bos taurus
Database: Gene Ontology annotations
Description: The process that gives rise to the vestibulocochlear nerve. This process pertains to the initial formation of a structure from unspecified parts. This sensory nerve innervates the membranous labyrinth of the inner ear. The vestibular branch innervates the vestibular apparatus that senses head position changes relative to gravity. The auditory branch innervates the cochlear duct, which is connected to the three bony ossicles which transduce sound waves into fluid movement in the cochlea.
Identifier: GO:0021650
Parent terms: is a cranial nerve formation; part of vestibulocochlear nerve morphogenesis
Aspect: biological process
Evidence codes: IEA electronic annotation

Genes annotated directly (3):
- ATP8B1 (ATPase phospholipid transporting 8B1): involved in, IEA
- NEUROG1 (neurogenin 1): involved in, IEA
- TIFAB (TIFA inhibitor): involved in, IEA
